Organism: Homo sapiens
Source: miEAA, miRTarBase mature

microRNAs (32):
hsa-miR-4437, hsa-miR-589-3p, hsa-miR-571, hsa-miR-6848-5p, hsa-miR-29b-3p, hsa-miR-4652-5p, hsa-miR-1237-5p, hsa-miR-3141, hsa-miR-759, hsa-miR-6870-5p, hsa-miR-625-5p, hsa-miR-6803-5p, hsa-miR-6751-5p, hsa-miR-25-5p, hsa-miR-4259, hsa-miR-7109-5p, hsa-miR-24-3p, hsa-miR-4674, hsa-miR-5010-5p, hsa-miR-92a-3p, hsa-miR-18a-3p, hsa-miR-6846-5p, hsa-miR-5698, hsa-miR-4665-5p, hsa-miR-486-3p,
hsa-miR-4488, hsa-miR-4723-5p, hsa-miR-17-5p, hsa-miR-1275, hsa-miR-4697-5p, hsa-miR-4525, hsa-miR-7111-5p

microRNA set: MEN1
